Organism: Homo sapiens
Source: Rat Genome Database disease ontology annotations
Evidence codes: IAGP association of genotype and phenotype; ISS sequence or structural similarity

Genes annotated directly (2):
- MESP2 (mesoderm posterior bHLH transcription factor 2): IAGP from ClinVar PMID:25741868
- TBX6 (T-box transcription factor 6): IAGP from ClinVar; IAGP from OMIM; IAGP from ClinVar PMID:16199547; 4 more

Disease: spondylocostal dysostosis 5
A spondylocostal dysostosis that has material basis in heterozygous, homozygous, or compound heterozygous mutation in the TBX6 gene on chromosome 16p11.2.
Identifier: DOID:0112363
Synonyms: congenital scoliosis with or without rib anomalies; SCDO5; spondylothoracic dysostosis; TACS; TBX6-associated congenital scoliosis; TBX6-RELATED CONDITION
Parent terms: is a spondylocostal dysostosis; is a autosomal genetic disease
